Growth hormone secretion (GH secr)
Therapeutic Target Database, clinical trial target



Drugs by highest clinical status
Phase 1: CIGB-500 (modulator)
